Organism: Mus musculus (genes given as human orthologs)
Source: Harmonizome dataset MPO Gene-Phenotype Associations
Set type: phenotype
Association: gene-phenotype associations from phenotyping studies of knockout mice
Measurement: association by various assays depending on phenotype

Genes (13):
VIP, NOS3, NPPA, VEGFB, CYBB, NOS2, GUCY1A1, HIF3A, ADORA2A, HTR2B, EPAS1, SLC6A4, BMP4

Set: abnormal heart right ventricle pressure
any anomaly in the pressure within the right cardiac ventricle (Mammalian Phenotype Ontology, MP_0010755)
Link: http://www.informatics.jax.org/searches/Phat.cgi?id=MP:0010755
